dopamine neurotransmitter receptor activity, coupled via Gi/Go
Sus scrofa, Gene Ontology annotations

Combining with the neurotransmitter dopamine and activating adenylate cyclase via coupling to Gi/Go to initiate a change in cell activity.

Identifier: GO:0001591
Parent terms: is a dopamine neurotransmitter receptor activity
Aspect: molecular function
Evidence codes: IBA biological aspect of ancestor; IEA electronic annotation

Genes annotated directly (3):
- DRD2 (dopamine receptor D2): enables, IBA
- DRD3 (dopamine receptor D3): enables, IBA; IEA
- DRD4 (dopamine receptor D4): enables, IEA
